PMC2148066__F6
Homo sapiens, Harmonizome dataset PFOCR Pathway Figure Associations 2024

GenMAPP pathway showing changes in expression of the transcription factor PPARA and fatty-acid degrading enzymes upon fasting (Pathway Figure Optical Character Recognition, )

Study: PMC2148066
Link: https://pfocr.wikipathways.org/figures/PMC2148066__F6.html
Set type: pathway
Association: protein-pathway associations extracted from figures in published literature
Measurement: association by literature curation

Genes (17):
ACADM ACADVL CPT1A EHHADH GPD2 ACADSB CRAT CPT2 HADHA PPARA HADHB ACADS ACADL PECR ACAA1 ECHS1 LPL
